Organism: Homo sapiens
Source: miEAA, NPInter precursor

microRNAs (1):
- hsa-mir-206

microRNA set: RP11-242D8.1
